L-serine O-acetyltransferase activity
Candida parapsilosis CDC317, Gene Ontology annotations

Catalysis of the reaction: L-serine + acetyl-CoA = O-acetyl-L-serine + CoA.

Identifier: GO:0009001
Parent terms: is a serine O-acyltransferase activity; is a O-acetyltransferase activity; is a amino acid acyltransferase activity
Aspect: molecular function
Evidence codes: IEA electronic annotation

Genes annotated directly (1):
- CPAR2_203640 (uncharacterized protein): enables, IEA
